Organism: Homo sapiens
Source: Harmonizome dataset GeneRIF Biological Term Annotations
Set type: biological term
Association: gene-biological term associations from literature-supported statements describing functions of genes
Measurement: association by literature curation

Genes (804):
ABAT ABCA1 ABCA3 ABCB1 ABCC1 ABCC2 ABCC4 ABCC5 ABCG2 ABL1 ACAA1 ACE ACHE ACKR3 ACSL3 ACTN4 ADAM15 ADAM17 ADAM33 ADAMTS13 ADGRA2 ADH1B ADORA2A ADORA2B ADORA3
ADRA2C ADRB1 ADRB2 AGT AGTR1 AGTR2 AHR AHRR AKR1B1 AKR1C2 AKR1C3 AKT1 ALAD ALB ALDH2 ALK AMH ANGPT1 ANGPTL8 ANXA2 APEX1 APOA5 APOB APOBEC3G APOE
APOH APOL1 APP AQP5 AR AREG ARG2 ARL6IP5 ARMS2 ARRB1 ARRB2 ARSB AS3MT ASGR1 ASGR2 ATF1 ATG13 ATM ATP2A2 ATP5F1B ATP7B ATR B2M BAG1 BAG6
BAK1 BAP1 BAX BCAR1 BCHE BCL2 BDNF BECN1 BGLAP BIRC5 BMP2 BMP4 BMPR1B BMPR2 BPIFA1 BRAF BRCA1 BRCA2 BTN3A2 CALCA CALR CAMP CAPN10 CASP1 CASP3
CASP5 CASP8 CASR CAT CCL11 CCL18 CCL2 CCL20 CCL27 CCL28 CCL5 CCN1 CCN2 CCN4 CCNB1 CCND1 CCNE1 CCR3 CCR4 CCR5 CD14 CD209 CD274 CD2AP CD34
CD36 CD40LG CD44 CD47 CD55 CD59 CD70 CD86 CDA CDH1 CDIP1 CDK1 CDK2 CDKN1A CDKN2A CDX2 CEBPA CERK CES2 CETP CFL1 CFTR CGA CHEK1 CHEK2
CHGA CHI3L1 CHIA CHIT1 CHRM2 CHRM3 CHRNA3 CHRNA5 CHRNA6 CHRNA9 CHRNB2 CLC CLEC4E CLEC7A CLEC9A CLSTN2 CLU CNR1 COL10A1 COMT CP CPB2 CPOX CPT1A CREB1
CRH CRHR1 CRISP3 CRP CRYAA CRYGS CSF1R CSF2 CTLA4 CTNNB1 CTNNBIP1 CTSC CTSD CX3CR1 CXCL10 CXCL11 CXCL12 CXCL8 CXCL9 CXCR3 CXCR4 CYBA CYP17A1 CYP19A1 CYP1A1
CYP1A2 CYP1B1 CYP24A1 CYP26A1 CYP27B1 CYP2A6 CYP2B6 CYP2C19 CYP2C8 CYP2C9 CYP2D6 CYP2E1 CYP2R1 CYP2S1 CYP3A4 CYP3A43 CYP3A5 CYP3A7 CYP4A11 DAB2 DAPK1 DBH DCK DCLRE1C DDIT3
DDIT4 DEFB4A DIO3 DLAT DLC1 DMD DNMT3A DNMT3B DRD2 DRD3 DRD4 DSTN DUSP10 E2F1 EDN1 EDNRB EGF EGFR EGR1 EIF2AK1 EIF2S1 EIF4E EIF4EBP1 ELAVL1 ELN
EML4 ENTPD1 EPAS1 EPB41 EPHA2 EPHX1 EPO EPOR ERBB2 ERCC1 ERCC2 ERCC3 ERCC5 ERG ESR1 ESR2 ESRRA EZH2 F10 F13A1 F2 F2R F2RL1 F2RL3 F3
F5 FAF2 FANCD2 FANCF FANCM FAS FASLG FGF2 FGF23 FGF7 FGFR3 FHIT FIBCD1 FKBP5 FLG FLT1 FLT3 FN1 FOS FOXA1 FOXM1 FOXP3 FURIN FUT1 FUT2
GABRA2 GAS6 GATA4 GATA5 GC GCLM GDF15 GHRL GJA1 GJA5 GLI1 GNRHR GP1BA GP6 GPC3 GPX1 GPX3 GRIN1 GRIN2A GRIN2B GRIN2D GRK5 GRM1 GSC GSK3B
GSR GSTA1 GSTA2 GSTCD GSTM1 GSTM2 GSTP1 GSTT1 GUCY1A2 GZMB GZMK H2AX H6PD HAVCR1 HAVCR2 HBEGF HCST HDAC1 HDC HGF HHEX HIF1A HLA-B HLA-DPB1 HLA-DRB1
HLA-F HLA-G HMGA1 HMGB1 HMOX1 HMOX2 HNF1A HOTAIR HP HPGD HPRT1 HRAS HRH2 HSD11B2 HSP90AA1 HSPA1A HSPA4 HSPA5 HSPA8 HSPB1 HSPD1 HTATIP2 HTR2A HTT ICAM1
IDO1 IFIH1 IFITM3 IFNA1 IFNG IGF1 IGF2BP2 IGFBP3 IKBKB IL10 IL11 IL13 IL15 IL17A IL17RB IL18 IL1A IL1B IL1RN IL2 IL22 IL23A IL2RA IL3 IL33
IL4 IL4R IL5 IL6 IL9 INHBB INS IQGAP1 IRF6 IST1 ITGAM ITGAV ITGB2 ITGB3 JAK2 JAZF1 JUN JUNB KARS1 KCNA5 KCNH2 KCNJ2 KDM5A KDR KIR2DL3
KIR3DS1 KISS1 KITLG KLF2 KLF4 KLRK1 KMT2A KRT14 KRT5 LAMA1 LDHA LDLR LEP LEPR LGALS1 LGALS2 LGALS3 LGALS4 LGALS8 LIF LIN28B LMNA LOX LPA LRRK2
LY96 LYN MAFB MAOA MAP4K1 MAPK1 MAPK14 MAPK3 MAPK8 MAPT MASP2 MB MBD1 MBL2 MC1R MCL1 MCM10 MCM9 MDM2 MERTK MEST MGMT MIF MIR133A1 MIR145
MIR146A MIR146B MIR21 MIR219A1 MIR223 MIR27B MIR486-1 MIR486-2 MIR885 MIRLET7A1 MIRLET7B MITF MLH1 MLXIP MME MMP1 MMP12 MMP14 MMP2 MMP7 MMP9 MOG MOS MPO MR1
MRC1 MSH2 MSH3 MT1A MTHFR MTOR MTPAP MUC1 MUC2 MUC3A MUC4 MUC5AC MVP MYC MYD88 MYH14 MYL1 NAMPT NAT1 NAT2 NBN NCR2 NEWENTRY NFATC4 NFE2L2
NFKB1 NFKBIA NFYA NGF NGFR NHERF1 NLRP3 NOD1 NODAL NOP53 NOS2 NOS3 NOTCH1 NOX1 NPHS1 NPHS2 NPM1 NPPB NPR1 NPR2 NPY NQO1 NR1H4 NR1I2 NR1I3
NR3C1 NR3C2 NR4A1 NR4A2 NRAS NT5E NTF3 NTRK2 NUCLEOLIN NUDT6 OBSCN OGG1 OGT OPRD1 OPRM1 P2RX2 P2RX7 P2RY12 PABPN1 PADI2 PARP1 PCDH15 PCSK9 PDCD1 PDCD1LG2
PDCD6IP PDGFRA PDGFRB PDIA2 PDIA6 PDPK1 PECAM1 PER2 PF4 PGR PHLDA2 PIK3CA PIN1 PLA2G6 PLAT PLAU PLAUR PLCE1 PLG PLK1 PLSCR1 PMAIP1 POLA1 POLG POLI
POLQ PON1 POR POU2F1 POU5F1 PPARG PPARGC1B PPBP PPL PRDX1 PRDX2 PRKAA1 PRKAR1A PRKCA PRKCD PRKCE PRKCZ PRKN PRLR PROC PROM1 PTCH1 PTEN PTGDR2 PTGDS
PTGS2 PTH PTPN1 PTPN22 PTTG1 PXN RAB22A RAC1 RAC2 RAD17 RAD51 RAD9A RAE1 RASSF6 RB1 RELA RESP18 RET RGS2 RHOA RHOB RLN1 RNASE3 RNF113A RNF41
ROCK1 RPA2 RUNX1 S100A4 S100A7 S100B S1PR1 SALL4 SCAMP5 SCARB1 SCEL SCGB1A1 SCN4A SELE SELP SEMA4A SERPINA1 SERPINA5 SERPINB3 SERPINE1 SERPINF2 SFTPD SHBG SHC1 SIGLEC5
SIRT1 SIX1 SLC11A2 SLC15A2 SLC22A4 SLC23A2 SLC25A43 SLC2A9 SLC30A4 SLC38A8 SLC40A1 SLC4A1 SLC6A2 SLC6A3 SLC6A4 SLCO1B1 SLCO2B1 SMAD2 SMG1 SMOC1 SMPD1 SMPD2 SMUG1 SNCA SNCG
SOD1 SOD2 SPDEF SPP1 SPRR3 SRD5A1 SRD5A2 STAT1 STAT3 STAT5A STAT6 STC1 STIM1 SWAP70 SYK TDG TEP1 TERC TERT TF TG TGFA TGFB1 TGM2 THBD
THBS1 TIAL1 TIMP1 TIRAP TLN1 TLR2 TLR3 TLR4 TLR5 TLR9 TMPRSS2 TNF TNFRSF10A TNFRSF11A TNFRSF11B TNFRSF17 TNFSF10 TNFSF13 TNFSF13B TOP2A TP53 TP63 TP73 TPBG TRA
TRAF2 TRB TRIM5 TRPC3 TRPC6 TRPM2 TRPM7 TRPV1 TRPV4 TSLP TSPO TTR TXN TXNIP TYROBP UCHL1 UCP1 UCP2 UCP3 UGT1A UGT1A1 UGT1A9 UGT2B15 UGT2B17 ULK1
VCAM1 VDR VEGFA VIM VIP VKORC1 VSNL1 VWF WEE1 WNT1 WNT3A WNT7A WNT9A WT1 XDH XIAP XKR8 XPA XPC XPO1 XRCC1 XRCC3 XRCC4 XRCC6 YBX1
YY1 ZP2 ZP3 ZP4

Gene set: exposure
The act of subjecting someone or something to an influencing experience. E.g. exposure to cigarette smoke (Experimental Factor Ontology, EFO_0000487)
